# decreased rate of actin cable retrograde transport

Organism: Schizosaccharomyces pombe
Source: PomBase single-locus phenotype annotations

A cellular process phenotype observed in the vegetative growth phase of the life cycle in which the rate, or speed, of actin cable retrograde transport is lower than normal. The process normally arrangement of actin cables from the periphery toward the interior of the cell. Actin cables are parallel actin filament bundles nucleated by formin, and are the most common form of actin filament bundles found in yeasts.

Genes whose perturbation gives this phenotype (2):
- myo51 (myosin type V): myo51delta (deletion, microscopy) PMID:23051734
- myo52 (myosin type V): myo52delta (deletion, microscopy) PMID:23051734

Identifier: FYPO:0002441
Synonyms: decreased rate of actin cable retrograde transport during vegetative growth; decreased rate of formin-nucleated actin cable retrograde flow; decreased rate of formin-nucleated actin cable retrograde transport; reduced rate of actin cable retrograde transport
Parent terms: is a abnormal actin cable distribution
